Organism: Mus musculus
Source: miEAA, miRTarBase mature

microRNAs (2):
mmu-miR-140-5p, mmu-miR-124-3p

microRNA set: Srr
